Sandhoff disease, infantile form
Homo sapiens, GenCC gene-disease validity submissions

Identifier: MONDO:0017721

Genes (1):
- HEXB (hexosaminidase subunit beta): supportive (autosomal recessive, Orphanet) PMID:20798201
